# iif

Organism: Homo sapiens
Source: Harmonizome dataset GeneRIF Biological Term Annotations
Set type: biological term
Association: gene-biological term associations from literature-supported statements describing functions of genes
Measurement: association by literature curation

Genes (7):
- TCEA1 (transcription elongation factor A1)
- POLB (DNA polymerase beta)
- PLA2G2F (phospholipase A2 group IIF)
- RXRA (retinoid X receptor alpha)
- PLA2G2A (phospholipase A2 group IIA)
- SLC35A1 (solute carrier family 35 member A1)
- GTF2F2P1 (general transcription factor IIF subunit 2 pseudogene 1)
